hepatic venoocclusive disease with immunodeficiency
Rattus norvegicus, Rat Genome Database disease ontology annotations

A syndrome characterized by severe hypogammaglobulinemia, combined T and B cell immunodeficiency, absent lymph node germinal centers, absent tissue plasma cells, hepatic vascular occlusion, and fibrosis that has material basis in homozygous or compound heterozygous mutation in the SP110 gene on chromosome 2q37.1.

Identifier: DOID:0112254
Synonyms: Familial Veno-Occlusive Disease with Immunodeficiency; hepatic veno-occlusive disease-immunodeficiency syndrome; Hepatic Veno-Occlusive Disease with Immunodeficiency; Veno-Occlusive Disease and Immunodeficiency Syndrome; VODI
Parent terms: is a autosomal recessive disease; is a hepatic veno-occlusive disease; is a primary immunodeficiency disease
Evidence codes: ISO sequence orthology

Genes annotated directly (1):
- Sp110 (SP110 nuclear body protein): ISO from CTD; ISO from OMIM; ISO from ClinVar PMID:16199547
